# spina bifida

Organism: Mus musculus
Source: Mouse Genome Informatics, Mammalian Phenotype annotations of single-gene genotypes

common congenital midline defect of fusion of the vertebral arch

Genes whose perturbation gives this phenotype (80):
- Sp8 (trans-acting transcription factor 8): Sp8<tm1Smb>/Sp8<tm1Smb> PMID:14526104; Sp8<tm1Aman>/Sp8<tm1Aman> PMID:14597661
- Suz12 (SUZ12 polycomb repressive complex 2 subunit): Suz12<tm1Xmir>/Suz12<+> PMID:19535498
- F2r (coagulation factor II thrombin receptor): F2r<tm2Cgh>/F2r<tm2Cgh> PMID:20152175
- Smg5 (SMG5 nonsense mediated mRNA decay factor): Smg5<em1(IMPC)Mbp>/Smg5<+>
- Xpo5 (exportin 5): Xpo5<em1(IMPC)Mbp>/Xpo5<+>
- Tbr1 (T-box brain transcription factor 1): Tbr1<tm1.1(KOMP)Mbp>/Tbr1<+>; Tbr1<tm1.1(KOMP)Mbp>/Tbr1<tm1.1(KOMP)Mbp>
- Gpr161 (G protein-coupled receptor 161): Gpr161<vl>/Gpr161<vl>; Gpr161<vl>/Gpr161<vl> PMID:18250320; Gpr161<tm1Lex>/Gpr161<tm1Lex> PMID:23332756
- Brca1 (breast cancer 1, early onset): Brca1<tm1Bhk>/Brca1<tm1Bhk> PMID:8563759
- Dnm1 (dynamin 1): Dnm1<tm1.1(KOMP)Vlcg>/Dnm1<tm1.1(KOMP)Vlcg>; Dnm1<tm1.1(KOMP)Vlcg>/Dnm1<+>
- Mdfi (MyoD family inhibitor): Mdfi<tm1Krt>/Mdfi<tm1Krt> PMID:9799236
- m7Anu: m7Anu/m7Anu PMID:23469164
- Itgb1 (integrin beta 1 (fibronectin receptor beta)): Itgb1<tm2Son>/Itgb1<tm2Son> PMID:9553049
- Fkbp8 (FK506 binding protein 8): Fkbp8<Gt(OST287985)Lex>/Fkbp8<Gt(OST287985)Lex> PMID:18003640; Fkbp8<tm1Kei>/Fkbp8<tm1Kei> PMID:18459960
- Rab23 (RAB23, member RAS oncogene family): Rab23<opb>/Rab23<opb> PMID:9250866
- Nalcn (sodium leak channel, non-selective): Nalcn<em1(IMPC)Mbp>/Nalcn<+>; Nalcn<em1(IMPC)Mbp>/Nalcn<em1(IMPC)Mbp>
- Cnnm2 (cyclin M2): Cnnm2<tm1.1(KOMP)Vlcg>/Cnnm2<tm1.1(KOMP)Vlcg>; Cnnm2<tm1.1(KOMP)Vlcg>/Cnnm2<+>
- Zc3h11a (zinc finger CCCH type containing 11A): Zc3h11a<em1(IMPC)Mbp>/Zc3h11a<+>
- Lrp6 (low density lipoprotein receptor-related protein 6): Lrp6<Gt(Ex187)Byg>/Lrp6<Gt(Ex187)Byg> PMID:11029008; Lrp6<tm1.2Cjz>/Lrp6<tm1.2Cjz> PMID:19653321; Lrp6<tm1.2Cjz>/Lrp6<Gt(Ex187)Byg> PMID:19653321; 1 more
- Zic2 (zinc finger protein of the cerebellum 2): Zic2<tm1Jaru>/Zic2<tm1Jaru> PMID:10677508; Zic2<Ku>/Zic2<+> PMID:14651926; Zic2<Ku>/Zic2<Ku> PMID:18617531; 2 more
- Mbd6 (methyl-CpG binding domain protein 6): Mbd6<tm1.1(KOMP)Vlcg>/Mbd6<tm1.1(KOMP)Vlcg>; Mbd6<tm1.1(KOMP)Vlcg>/Mbd6<+>
- Foxp4 (forkhead box P4): Foxp4<Gt(RRF116)Byg>/Foxp4<Gt(RRF116)Byg> PMID:22542185
- Wnt3a (WNT family member 3A): Wnt3a<tm1Amc>/Wnt3a<vt> PMID:8595882
- Itpk1 (inositol 1,3,4-triphosphate 5/6 kinase): Itpk1<Gt(DTM066)Byg>/Itpk1<Gt(DTM066)Byg> PMID:19482943
- Trp53bp2 (transformation related protein 53 binding protein 2): Trp53bp2<tm1Xlu>/Trp53bp2<tm1Xlu> PMID:27447114
- Rapgef2 (Rap guanine nucleotide exchange factor (GEF) 2): Rapgef2<tm1.1Tkat>/Rapgef2<tm1.1Tkat> PMID:17826737
- Shroom3 (shroom family member 3): Shroom3<em1(IMPC)Bay>/Shroom3<em1(IMPC)Bay>
- Ufsp2 (UFM1-specific peptidase 2): Ufsp2<em1(IMPC)Mbp>/Ufsp2<+>
- gpg2: gpg2/gpg2 PMID:19235720
- Pccb (propionyl Coenzyme A carboxylase, beta polypeptide): Pccb<tm1.1(KOMP)Vlcg>/Pccb<tm1.1(KOMP)Vlcg>; Pccb<tm1.1(KOMP)Vlcg>/Pccb<+>
- Rpl38 (ribosomal protein L38): Rpl38<Ts>/Rpl38<+> PMID:14779008
- Cep97 (centrosomal protein 97): Cep97<tm1.1(KOMP)Vlcg>/Cep97<tm1.1(KOMP)Vlcg>; Cep97<tm1.1(KOMP)Vlcg>/Cep97<+>
- Supt20 (SPT20 SAGA complex component): Supt20<drey>/Supt20<drey> PMID:16751104
- Med31 (mediator complex subunit 31): Med31<l11Jus15>/Med31<l11Jus15> PMID:20347762
- Ptk7 (PTK7 protein tyrosine kinase 7): Ptk7<b2b2445Clo>/Ptk7<b2b2445Clo>
- m12Bei: m12Bei/m12Bei PMID:23968836
- Cyp26a1 (cytochrome P450, family 26, subfamily a, polypeptide 1): Cyp26a1<tm1.1Ptk>/Cyp26a1<tm1.1Ptk> PMID:11157778
- Krt14 (keratin 14): Krt14<tm1.1(KOMP)Vlcg>/Krt14<tm1.1(KOMP)Vlcg>; Krt14<tm1.1(KOMP)Vlcg>/Krt14<+>
- Prrx1 (paired related homeobox 1): Prrx1<tm1Tex>/Prrx1<tm1Tex> PMID:7758948
- Sestd1 (SEC14 and spectrin domains 1): Sestd1<tm1.1Bnrc>/Sestd1<tm1.1Bnrc> PMID:23696638
- Dlg5 (discs large MAGUK scaffold protein 5): Dlg5<tm1b(EUCOMM)Wtsi>/Dlg5<tm1b(EUCOMM)Wtsi>; Dlg5<tm1b(EUCOMM)Wtsi>/Dlg5<+>
- Actg1 (actin, gamma, cytoplasmic 1): Actg1<tm1.1(KOMP)Vlcg>/Actg1<tm1.1(KOMP)Vlcg>; Actg1<tm1.1(KOMP)Vlcg>/Actg1<+>
- Snx3 (sorting nexin 3): Snx3<tm1.1(KOMP)Vlcg>/Snx3<tm1.1(KOMP)Vlcg>
- Rbbp4 (retinoblastoma binding protein 4, chromatin remodeling factor): Rbbp4<em1(IMPC)Mbp>/Rbbp4<+>
- Grhl2 (grainyhead like transcription factor 2): Grhl2<Gt(E115B04)Wrst>/Grhl2<Gt(E115B04)Wrst> PMID:20978075; Grhl2<Gt(RRU622)Byg>/Grhl2<Gt(RRU622)Byg> PMID:20978075; Grhl2<Gt(AC0205)Wtsi>/Grhl2<Gt(AC0205)Wtsi> PMID:21262862
- Mut1170: Mut1170/Mut1170<+>
- Tmem132a (transmembrane protein 132A): Tmem132a<tm1b(KOMP)Wtsi>/Tmem132a<tm1b(KOMP)Wtsi>; Tmem132a<tm1a(KOMP)Wtsi>/Tmem132a<tm1a(KOMP)Wtsi> PMID:39385148
- Tctn1 (tectonic family member 1): Tctn1<em1(IMPC)Mbp>/Tctn1<em1(IMPC)Mbp>; Tctn1<em1(IMPC)Mbp>/Tctn1<+>
- Vangl2 (VANGL planar cell polarity 2): Vangl2<Lp>/Vangl2<+> PMID:19966784; Vangl2<Lp-2J>/Vangl2<+>; Vangl2<ska17>/Vangl2<ska17> PMID:21404367; 2 more
- Myb (Myb proto-oncogene, transcription factor): Myb<tm1b(KOMP)Wtsi>/Myb<tm1b(KOMP)Wtsi>; Myb<tm1b(KOMP)Wtsi>/Myb<+>
- Grhl3 (grainyhead like transcription factor 3): Grhl3<tm1Jane>/Grhl3<tm1Jane> PMID:14608380; Grhl3<ct>/Grhl3<tm1Jane> PMID:14608380; Grhl3<tm1Bogi>/Grhl3<tm1Bogi> PMID:16949565; 8 more
- Ovol2 (ovo like zinc finger 2): Ovol2<tm1Xdai>/Ovol2<tm1Xdai> PMID:16423343
- Pdgfra (platelet derived growth factor receptor, alpha polypeptide): Pdgfra<tm2Sor>/Pdgfra<tm2Sor> PMID:9226440; Pdgfra<tm1Sor>/Pdgfra<tm1Sor> PMID:9226440; Pdgfra<tm10(Pdgfra/tor)Sor>/Pdgfra<tm10(Pdgfra/tor)Sor> PMID:12748302; 2 more
- Marcksl1 (MARCKS-like 1): Marcksl1<tm1Stl>/Marcksl1<tm1Stl> PMID:8700893
- Nxn (nucleoredoxin): Nxn<em1(IMPC)Mbp>/Nxn<em1(IMPC)Mbp>; Nxn<em1(IMPC)Mbp>/Nxn<+>
- Amt (aminomethyltransferase): Amt<em1(IMPC)Tcp>/Amt<em1(IMPC)Tcp>
- Snai2 (snail family zinc finger 2): Snai2<tm1.1(KOMP)Vlcg>/Snai2<+>
- Arl13b (ADP-ribosylation factor-like 13B): Arl13b<hnn>/Arl13b<hnn> PMID:21539826
- Cwc22 (CWC22 spliceosome-associated protein): Cwc22<em1(IMPC)Mbp>/Cwc22<+>
- Tulp3 (TUB like protein 3): Tulp3<tm1Jng>/Tulp3<tm1Jng> PMID:11406614; Tulp3<hhkr>/Tulp3<tm1Jng> PMID:19223390
- Dync2i2 (dynein 2 intermediate chain 2): Dync2i2<tm1Blnw>/Dync2i2<tm1Blnw> PMID:28379358
- Zc3h4 (zinc finger CCCH-type containing 4): Zc3h4<em1(IMPC)Mbp>/Zc3h4<+>
- Arhgap35 (Rho GTPase activating protein 35): Arhgap35<m1Bchd>/Arhgap35<m1Bchd> PMID:26859289; Arhgap35<tm1Jset>/Arhgap35<tm1Jset> PMID:26859289; Arhgap35<m1Bchd>/Arhgap35<tm1Jset> PMID:26859289
- Mesp2 (mesoderm posterior 2): Mesp2<tm1Ysa>/Mesp2<tm1Ysa> PMID:9242490
- Kitl (kit ligand): Kitl<Sl>/Kitl<Sl>
- Ubr2 (ubiquitin protein ligase E3 component n-recognin 2): Ubr2<tm1e.1(KOMP)Mbp>/Ubr2<tm1e.1(KOMP)Mbp>; Ubr2<tm1e.1(KOMP)Mbp>/Ubr2<+>
- Apaf1 (apoptotic peptidase activating factor 1): Apaf1<fog>/Apaf1<fog> PMID:18256270; Apaf1<fog>/Apaf1<ytj> PMID:23892366
- Pax3 (paired box 3): Pax3<Sp-2H>/Pax3<Sp-2H>; Pax3<Sp-2H>/Pax3<Sp-2H> PMID:10699180; Pax3<Sp>/Pax3<Sp>; 12 more
- Rbm22 (RNA binding motif protein 22): Rbm22<em1(IMPC)Mbp>/Rbm22<+>
- Apbb2 (amyloid beta precursor protein binding family B member 2): Apbb2<tm1.1(KOMP)Vlcg>/Apbb2<tm1.1(KOMP)Vlcg>; Apbb2<tm1.1(KOMP)Vlcg>/Apbb2<+>
- Map3k4 (mitogen-activated protein kinase kinase kinase 4): Map3k4<tm1Glj>/Map3k4<tm1Glj> PMID:16199873; Map3k4<byg>/Map3k4<byg> PMID:19753101
- Pedm52: Pedm52/Pedm52
- Fgfr1 (fibroblast growth factor receptor 1): Fgfr1<tm3.1Sor>/Fgfr1<tm3.1Sor> PMID:16421190
- Ambra1 (autophagy/beclin 1 regulator 1): Ambra1<Gt(pGT1.8geo)1Fcec>/Ambra1<Gt(pGT1.8geo)1Fcec> PMID:17589504; Ambra1<em1(IMPC)Bay>/Ambra1<em1(IMPC)Bay>
- Ift140 (intraflagellar transport 140): Ift140<cauli>/Ift140<cauli> PMID:23469164
- Atmin (ATM interactor): Atmin<gpg6>/Atmin<gpg6> PMID:19235720
- Dact1 (dishevelled-binding antagonist of beta-catenin 1): Dact1<tm1.1Bnrc>/Dact1<tm1.1Bnrc> PMID:19701191
- Lmx1a (LIM homeobox transcription factor 1 alpha): Lmx1a<dr-J>/Lmx1a<dr-J> PMID:10842066
- Plxnb2 (plexin B2): Plxnb2<tm1Matl>/Plxnb2<tm1Matl> PMID:17409257; Plxnb2<tm1Rkun>/Plxnb2<tm1Rkun> PMID:17554007
- Xpo1 (exportin 1): Xpo1<em1(IMPC)Mbp>/Xpo1<+>
- Skax14: Skax14/Skax14<+>

Further genes annotated to more specific terms (12):
- Foxc2 (forkhead box C2)
- Lasp1 (LIM and SH3 protein 1)
- Trpm6 (transient receptor potential cation channel, subfamily M, member 6)
- sno (snubnose)
- Pkd1 (polycystin 1, transient receptor potential channel interacting)
- Tgfb2 (transforming growth factor, beta 2)
- Traf4 (TNF receptor associated factor 4)
- Pdgfc (platelet-derived growth factor, C polypeptide)
- Nog (noggin)
- Axd (axial defects)
- Gt(ROSA)26Sor (gene trap ROSA 26, Philippe Soriano)
- T (brachyury, T-box transcription factor T)

Identifier: MP:0003054
Parent terms: is a open neural tube
Child terms with annotated genes: spina bifida occulta (16); spina bifida cystica (6)
